Disease: arterial calcification of infancy
Species: Xenopus laevis
Database: Alliance of Genome Resources disease annotations
Description: A vascular disease that is characterized by generalized calcification of the arterial internal elastic lamina, leading to rupture of the lamina and occlusive changes in the tunica intima with stenosis and decreased elasticity of the vessel wall.
Identifier: DOID:0050644
Synonyms: GACI; generalized arterial calcification in infancy; generalized arterial calcification, of infancy; idiopathic infantile arterial calcification; IIAC; infantile arteriosclerosis
Parent terms: is a artery disease; is a Vascular Calcification
Evidence codes: IEA electronic annotation

Associated genes (2):
- abcc6.L (ATP binding cassette subfamily C member 6 L homeolog): implicated via orthology, IEA based on ABCC6 (Hsa)
- enpp1.L (ectonucleotide pyrophosphatase/phosphodiesterase 1 L homeolog): implicated via orthology, IEA based on ENPP1 (Hsa)
